Haloplanus natans DSM 17983: curated Gene Ontology annotations
Source: UniProt-GOA
Evidence codes: IDA direct assay

cell-cell fusion (biological process, GO:0140253)
- fsx1 (Fusexin 1): involved in, IDA PMID:35794124
